Organism: Homo sapiens
Source: Rat Genome Database disease ontology annotations
Evidence codes: IAGP association of genotype and phenotype; ISO sequence orthology; ISS sequence or structural similarity

Genes annotated directly (26):
- MYO7A (myosin VIIA): IAGP from ClinVar; IAGP from ClinVar PMID:10094549; IAGP from ClinVar PMID:10425080; 7 more
- MSRB3 (methionine sulfoxide reductase B3): IAGP from ClinVar PMID:25741868
- USH1C (USH1 protein network component harmonin): IAGP from ClinVar PMID:10973247
- MPZL2 (myelin protein zero like 2): IAGP from ClinVar PMID:25741868
- DYSF (dysferlin): IAGP from ClinVar PMID:28492532
- USH1G (USH1 protein network component sans): IAGP from ClinVar; IAGP from ClinVar PMID:25741868
- ADGRV1 (adhesion G protein-coupled receptor V1): IAGP from ClinVar PMID:25741868
- CDH23 (cadherin related 23): IAGP from ClinVar; IAGP from ClinVar PMID:11090341; IAGP PMID:17850630; 3 more
- TMPRSS3 (transmembrane serine protease 3): IAGP from ClinVar; IAGP from ClinVar PMID:11137999; IAGP from ClinVar PMID:16021470
- OTOA (otoancorin): IAGP from ClinVar; IAGP from ClinVar PMID:24033266
- TRIOBP (TRIO and F-actin binding protein): IAGP from ClinVar; IAGP from ClinVar PMID:24033266
- PJVK (pejvakin): IAGP from ClinVar; IAGP from ClinVar PMID:17301963
- PTPRQ (protein tyrosine phosphatase receptor type Q): IAGP from ClinVar; IAGP from ClinVar PMID:25741868
- GJB2 (gap junction protein beta 2): IAGP from ClinVar; IAGP from ClinVar PMID:10204859; IAGP from ClinVar PMID:10218527; 4 more
- PDZD7 (PDZ domain containing 7): IAGP from ClinVar PMID:20440071; IAGP from ClinVar PMID:25741868
- LHFPL5 (LHFPL tetraspan subfamily member 5): IAGP from ClinVar; IAGP from ClinVar PMID:16459341
- EPS8 (EGFR pathway substrate 8, signaling adaptor): IAGP from ClinVar PMID:25741868
- ILDR1 (immunoglobulin like domain containing receptor 1): IAGP from ClinVar; IAGP from ClinVar PMID:21255762
- MYO15A (myosin XVA): IAGP from ClinVar; IAGP from ClinVar PMID:25373420; IAGP from ClinVar PMID:28492532
- OTOF (otoferlin): IAGP from ClinVar PMID:12525542; IAGP from ClinVar PMID:14635104; IAGP from ClinVar PMID:18381613; 5 more
- SLC26A4 (solute carrier family 26 member 4): IAGP from ClinVar PMID:10874637; IAGP from ClinVar PMID:11317356; IAGP from ClinVar PMID:11919333
- TMIE (transmembrane inner ear): IAGP from ClinVar PMID:30311386
- BSND (barttin CLCNK type accessory subunit beta): IAGP from ClinVar PMID:11734858
- ATP6V1B1 (ATPase H+ transporting V1 subunit B1): ISS from MouseDO
- TMC1 (transmembrane channel like 1): IAGP from ClinVar; IAGP from ClinVar PMID:11850618; IAGP from ClinVar PMID:25741868
- FMN1 (formin 1): IAGP from ClinVar PMID:25741868

Genes annotated directly: IAGP from ClinVar (11):
TPRN, PCDH15, TOGARAM2, GPSM2, CLIC5, MYO6, GRXCR1, OTOG, ESPN, MARVELD2, GIPC3

Further genes annotated to more specific terms (73):
ADCY1 AFG2B ATP2B2 BDP1 C10orf105 CABP2 CDC14A CEACAM16 CEACAM16-AS1 CEP135 CIB2 CLDN14 CLDN9 CLRN2 COASY COCH COL11A2 COQ8A DCDC2 DIAPH1 ELMOD3 EPS8L2 ESRP1 ESRRB FOXI1
GAB1 GAS2 GJB3 GJB6 GPR156 GRAP GRXCR2 H1-4 HGF KARS1 KCNJ10 KIFBP LMNA LOC130003959 LOXHD1 LRTOMT MET MINAR2 MT-TL1 MYO3A NARS2 OTOGL PAX3 PKHD1L1 PNPT1
PPIP5K2 RAI1 RDX RIPOR2 ROR1 S1PR2 SERPINB6 SLC17A8 SLC26A5 SLC52A2 SPNS2 STRC STX4 SYNE4 TBC1D24 TBCEL-TECTA TECTA TMEM132E TMTC4 TRIO TSPEAR WBP2 WHRN

Disease: autosomal recessive nonsyndromic deafness
A nonsyndromic deafness characterized by an autosomal recessive inheritance mode.
Identifier: DOID:0050565
Synonyms: autosomal recessive deafness; AUTOSOMAL RECESSIVE NON-SYNDROMIC SENSORINEURAL DEAFNESS TYPE DFNB; NON-SYNDROMIC AUTOSOMAL RECESSIVE HEARING LOSS
Parent terms: is a nonsyndromic deafness; is a autosomal recessive disease; is a sensorineural hearing loss
Child terms with annotated genes: autosomal recessive nonsyndromic deafness 125 (1); autosomal recessive nonsyndromic deafness 122 (1); autosomal recessive nonsyndromic deafness 123 (1); autosomal recessive nonsyndromic deafness 117 (1); autosomal recessive nonsyndromic deafness 119 (1); autosomal recessive nonsyndromic deafness 120 (1); autosomal recessive nonsyndromic deafness 121 (1); autosomal recessive nonsyndromic deafness 124 (1); autosomal recessive nonsyndromic deafness 106 (2); autosomal recessive nonsyndromic deafness 107 (1); autosomal recessive nonsyndromic deafness 108 (1); autosomal recessive nonsyndromic deafness 101 (1); autosomal recessive nonsyndromic deafness 102 (1); autosomal recessive nonsyndromic deafness 103 (1); autosomal recessive nonsyndromic deafness 104 (2); autosomal recessive nonsyndromic deafness 12 (3); autosomal recessive nonsyndromic deafness 15 (1); autosomal recessive nonsyndromic deafness 16 (1); autosomal recessive nonsyndromic deafness 18A (2); autosomal recessive nonsyndromic deafness 18B (1); autosomal recessive nonsyndromic deafness 1A (3); autosomal recessive nonsyndromic deafness 1B (2); autosomal recessive nonsyndromic deafness 2 (1); autosomal recessive nonsyndromic deafness 21 (2); autosomal recessive nonsyndromic deafness 22 (1); autosomal recessive nonsyndromic deafness 23 (1); autosomal recessive nonsyndromic deafness 24 (1); autosomal recessive nonsyndromic deafness 25 (1); autosomal recessive nonsyndromic deafness 26 (1); autosomal recessive nonsyndromic deafness 28 (3); autosomal recessive nonsyndromic deafness 29 (1); autosomal recessive nonsyndromic deafness 3 (5); autosomal recessive nonsyndromic deafness 30 (1); autosomal recessive nonsyndromic deafness 31 (1); autosomal recessive nonsyndromic deafness 32 (1); autosomal recessive nonsyndromic deafness 35 (1); autosomal recessive nonsyndromic deafness 36 (1); autosomal recessive nonsyndromic deafness 37 (1); autosomal recessive nonsyndromic deafness 39 (1); autosomal recessive nonsyndromic deafness 4 (9); autosomal recessive nonsyndromic deafness 42 (1); autosomal recessive nonsyndromic deafness 44 (1); autosomal recessive nonsyndromic deafness 48 (1); autosomal recessive nonsyndromic deafness 49 (1); autosomal recessive nonsyndromic deafness 53 (1); autosomal recessive nonsyndromic deafness 59 (1); autosomal recessive nonsyndromic deafness 6 (1); autosomal recessive nonsyndromic deafness 61 (1); autosomal recessive nonsyndromic deafness 63 (1); autosomal recessive nonsyndromic deafness 66 (1); autosomal recessive nonsyndromic deafness 67 (1); autosomal recessive nonsyndromic deafness 68 (1); autosomal recessive nonsyndromic deafness 7 (2); autosomal recessive nonsyndromic deafness 70 (1); autosomal recessive nonsyndromic deafness 74 (1); autosomal recessive nonsyndromic deafness 76 (1); autosomal recessive nonsyndromic deafness 77 (1); autosomal recessive nonsyndromic deafness 79 (1); autosomal recessive nonsyndromic deafness 8 (1); autosomal recessive nonsyndromic deafness 84A (1)
